GO term: mitotic DNA replication
Species: Candidozyma auris
Database: Gene Ontology annotations
Description: Any nuclear DNA replication that is involved in a mitotic cell cycle.
Identifier: GO:1902969
Synonyms: DNA replication involved in S phase involved in mitotic cell cycle; DNA replication involved in S-phase involved in mitotic cell cycle; mitotic cell cycle DNA replication; mitotic nuclear cell cycle DNA replication
Parent terms: is a nuclear DNA replication; is a mitotic cell cycle process
Child terms with annotated genes: mitotic DNA replication initiation (11); mitotic DNA replication preinitiation complex assembly (1); DNA strand elongation involved in mitotic DNA replication (5); Okazaki fragment processing involved in mitotic DNA replication (3); removal of RNA primer involved in mitotic DNA replication (1); mitotic DNA replication maintenance of fidelity (10)
Aspect: biological process
Evidence codes: IEA electronic annotation

Genes annotated directly: acts upstream of or within, IEA (5):
B9J08_001105 B9J08_003761 B9J08_003880 B9J08_001644 B9J08_004954

Further genes annotated to more specific terms (27):
B9J08_000394, B9J08_001109, B9J08_001222, B9J08_001474, B9J08_001667, B9J08_001675, B9J08_001692, B9J08_001693, B9J08_001960, B9J08_002051, B9J08_002225, B9J08_002675, B9J08_002845, B9J08_003155, B9J08_003467, B9J08_003535, B9J08_004166, B9J08_004262, B9J08_004463, B9J08_004693, B9J08_005013, B9J08_005016, B9J08_005241, B9J08_005259, B9J08_005462,
B9J08_005515, RAD51
